11423116-Table1
Homo sapiens, Harmonizome dataset GeneSigDB Published Gene Signatures

Study: PMID:11423116
Link: http://genesigdb.org/genesigdb/signaturedetail.jsp?signatureId=11423116-Table1
Set type: PubMedID
Association: gene-PubMedID associations by PubMedID of publication reporting gene signature
Measurement: association by data aggregation

Genes (21):
- CDC20 (cell division cycle 20)
- CDK10 (cyclin dependent kinase 10)
- CDKN1A (cyclin dependent kinase inhibitor 1A)
- CXCR4 (C-X-C motif chemokine receptor 4)
- DDR1 (discoidin domain receptor tyrosine kinase 1)
- EPHB3 (EPH receptor B3)
- GADD45A (growth arrest and DNA damage inducible alpha)
- GATA2 (GATA binding protein 2)
- GSTT1 (glutathione S-transferase theta 1)
- HSPA1B (heat shock protein family A (Hsp70) member 1B)
- HSPB1 (heat shock protein family B (small) member 1)
- ICAM1 (intercellular adhesion molecule 1)
- MAPRE1 (microtubule associated protein RP/EB family member 1)
- NET1 (neuroepithelial cell transforming 1)
- NR4A1 (nuclear receptor subfamily 4 group A member 1)
- POR (cytochrome p450 oxidoreductase)
- PRDX1 (peroxiredoxin 1)
- PRKCD (protein kinase C delta)
- RHOA (ras homolog family member A)
- RNH1 (ribonuclease/angiogenin inhibitor 1)
- TOB1 (transducer of ERBB2, 1)
